Cholelithiasis and cholecystitis
Homo sapiens, Enrichr library PheWeb 2019

Set type: genes mapped to variants associated with a trait
Resource: http://pheweb.sph.umich.edu/

Genes (22):
SRSF10 UBE2QL1 EDIL3 EPDR1 EFCAB2-AS1 LINC01644 ZNF845 RBFOX1 AADAT CDH13 GPR141 PTPN2 RYR3 CXCL13 CDX4 IGLV2-33 SLFN12 GCSH FRMD4A RSPO4 SLC24A4 DMD
